Organism: Mus musculus
Source: Mouse Genome Informatics, Mammalian Phenotype annotations of single-gene genotypes

Genes whose perturbation gives this phenotype (8):
- Ihh (Indian hedgehog): Ihh<tm1Amc>/Ihh<tm1Amc> PMID:21364421
- pad (paddle): pad/pad
- Zeb1 (zinc finger E-box binding homeobox 1): Zeb1<Tw>/Zeb1<Tw> PMID:13539273
- Sfn (stratifin): Sfn<Er>/Sfn<Er> PMID:479550
- Pkdcc (protein kinase domain containing, cytoplasmic): Pkdcc<tm1Hssk>/Pkdcc<tm1Hssk> PMID:19097194
- Sox11 (SRY (sex determining region Y)-box 11): Sox11<tm1Weg>/Sox11<tm1Weg> PMID:15254231
- Rere (arginine glutamic acid dipeptide (RE) repeats): Rere<eyes3>/Rere<om> PMID:33772547
- sho (shorthead): sho/sho PMID:13893329

Phenotype: median cleft palate
fissure along the midline of the palate
Identifier: MP:0021208
Synonyms: central cleft palate; midline cleft palate
Parent terms: is a cleft palate
